Organism: Homo sapiens
Source: DSigDB
Evidence: PubChem bioassay activity

Targets (2):
- AR (androgen receptor): Potency 1.1986 uM
- TDP1 (tyrosyl-DNA phosphodiesterase 1): Potency 0.9441 uM; Potency 1.3336 uM

Compound: deslanoside
